Organism: Drosophila melanogaster
Source: FlyEnrichr library GO Biological Process GeneRIF Predicted zscore
Set type: genes predicted for the term from their co-expression with genes already linked to it

Genes (108):
- 2mit (2mit)
- 5-HT1A (5-hydroxytryptamine (serotonin) receptor 1A)
- 5-HT2B (5-hydroxytryptamine (serotonin) receptor 2B)
- Ace (Acetylcholine esterase)
- Actbeta (Activin-beta)
- Alk (Anaplastic lymphoma kinase)
- alphaSnap (alpha Soluble NSF attachment protein)
- Amph (Amphiphysin)
- anchor (anchor)
- Aplip1 (APPL-interacting protein 1)
- Appl (beta amyloid protein precursor-like)
- Atpalpha (Na pump alpha subunit)
- bchs (blue cheese)
- bdl (borderless)
- brp (bruchpilot)
- Cadps (Calcium-dependent secretion activator)
- CaMKII (Calcium/calmodulin-dependent protein kinase II)
- CASK (CASK)
- Cds (CDP-diacylglycerol synthase)
- cmpy (crimpy)
- comt (comatose)
- Cow (Carrier of Wingless)
- cpo (couch potato)
- cpx (complexin)
- csw (corkscrew)
- Dap160 (Dynamin associated protein 160)
- Ddc (Dopa decarboxylase)
- dlg1 (discs large 1)
- dnc (dunce)
- DopEcR (Dopamine/Ecdysteroid receptor)
- Dscam2 (Down syndrome cell adhesion molecule 2)
- eys (eyes shut)
- Fbxl4 (F box and leucine-rich-repeat gene 4)
- fred (friend of echinoid)
- futsch (futsch)
- fwe (flower)
- Galphao (G protein alpha subunit o)
- Galphaq (G protein alpha subunit q)
- Gfrl (Glial cell line-derived neurotrophic family receptor-like)
- Ggamma1 (G protein gamma subunit 1)
- Hs3st-A (Heparan sulfate 3-O sulfotransferase-A)
- inaD (inactivation no afterpotential D)
- Irk2 (Inwardly rectifying potassium channel 2)
- lap (like-AP180)
- Lar (Leukocyte-antigen-related-like)
- Lgr1 (Leucine-rich repeat-containing G protein-coupled receptor 1)
- List (Lithium-inducible SLC6 transporter)
- Lpin (Lipin)
- LpR1 (Lipophorin receptor 1)
- Lrp4 (LDL receptor related protein 4)
- mGluR (metabotropic Glutamate Receptor)
- Mhcl (Myosin heavy chain-like)
- miple1 (midkine and pleiotrophin 1)
- Mob2 (Mob2)
- Nep3 (Neprilysin 3)
- Nep4 (Neprilysin 4)
- ninaB (neither inactivation nor afterpotential B)
- ninaC (neither inactivation nor afterpotential C)
- ninaE (neither inactivation nor afterpotential E)
- Nlg2 (Neuroligin 2)
- Nlg3 (Neuroligin 3)
- norpA (no receptor potential A)
- Nrx-1 (Neurexin 1)
- nSyb (neuronal Synaptobrevin)
- nwk (nervous wreck)
- Oamb (Octopamine receptor in mushroom bodies)
- Octalpha2R (alpha2-adrenergic-like octopamine receptor)
- Pde6 (Phosphodiesterase 6)
- Pdfr (Pigment-dispersing factor receptor)
- Pdp1 (PAR-domain protein 1)
- per (period)
- pHCl-1 (pH-sensitive chloride channel 1)
- Pka-C1 (Protein kinase, cAMP-dependent, catalytic subunit 1)
- Plc21C (Phospholipase C at 21C)
- ps (pasilla)
- Pur-alpha (Purine-rich binding protein-alpha)
- qvr (quiver)
- Rab3 (Rab3)
- rdgB (retinal degeneration B)
- repo (reversed polarity)
- rg (rugose)
- Rh7 (Rhodopsin 7)
- rut (rutabaga)
- Schip1 (Schwannomin interacting protein 1)
- sdt (stardust)
- sgg (shaggy)
- Sh (Shaker)
- Shal (Shaker cognate l)
- shi (shibire)
- Sik2 (Salt-inducible kinase 2)
- slgA (sluggish A)
- Snap25 (Synaptosomal-associated protein 25kDa)
- stmA (stambha A)
- Syn (Synapsin)
- Syt1 (Synaptotagmin 1)
- Syt4 (Synaptotagmin 4)
- t (tan)
- Tace (tace)
- tau (tau)
- Ten-a (Tenascin accessory)
- ths (thisbe)
- Tob (Transducer of ERBB2)
- tow (target of wingless)
- trp (transient receptor potential)
- Tusp (tusp)
- unc-104 (uncoordinated-104)
- unc79 (uncoordinated 79)
- wit (wishful thinking)

Set: proline biosynthetic process (GO:0006561)
